neointima
Homo sapiens, Harmonizome dataset TISSUES Text-mining Tissue Protein Expression Evidence Scores

A new or thickened layer of arterial intima formed especially on a prosthesis or in atherosclerosis by migration and proliferation of cells from the media. (BRENDA Tissue and Enzyme Source Ontology, BTO_0003359)

Set type: tissue
Association: protein-tissue associations from automated text-mining of biomedical literature
Measurement: association by text-mining

Genes (354):
PCNA, LDB3, PDGFB, APOE, MMP2, ACE, CCL2, MMP9, NOS3, MYH11, FGF2, VCAM1, TAGLN, F3, TGFB1, VWF, MYOCD, AKT1, KLF5, PDGFRB, GLB1, CSRP2, FN1, SERPINE1, CDKN1B,
CCND1, TIMP2, TFPI, ICAM1, TIMP1, HBA1, VCAN, HBA2, PLG, CRIP2, SPP1, SELP, CTHRC1, TNC, EDN1, CDK2, NPPC, MYH10, CD34, TNF, HMOX1, EGR1, SMTN, EDNRA, PPARG,
OLR1, JUN, CDKN1A, BMS1, CRP, CCR2, PLAU, ELN, MEOX2, ADAMTS7, CDK4, NOX1, SEBOX, KLF4, MAPK3, CREG1, DNTT, PTGIS, PDGFA, FGF1, ACE2, PLAT, SRF, DECR1, CD68,
EDA, DCN, IL1B, VEGFA, ITGA2B, LDLR, TP53, BGN, RAC3, RAC1, DCBLD2, HABP2, MMP3, STAT3, CMA1, MMP14, VASN, TOR2A, NUDT6, MDK, SKP2, GAS6, THBD, CXCL12, STIM1,
FLT1, MIR145, CDH5, IL6, FOS, THBS1, AGTR1, SERP1, HEY2, INS, TIMP3, TSPO, KNG1, AXL, MTOR, MAPKAP1, AGTR2, BCL2L1, CCDC88A, STON1-GTF2A1L, CCN2, NOX4, CASP3, CCR5, ORAI3,
CAV1, F2R, MMP1, IGF1, CCN1, MMP12, NOS2, CYBA, ADM, SELE, ORAI1, HBEGF, TLR4, SRC, RTN4, MYH9, AGER, AIF1, HMGCR, CX3CR1, SSH3, SOD2, SMAD3, HAS2, CD44,
SCPEP1, ORAI2, NFKBIA, KDR, AGTRAP, F8, FGFR1, NPR3, HEY1, JAG1, PTPN1, TRAF6, GP1BA, CNN1, TRO, SMAD2, ITGAM, FAM3A, ESAM, GJA1, PTGS2, PAK1, ITGA4, UHMK1, HAS3,
SERPINH1, ESR1, PROM1, RRAD, HDGF, RAMP1, NOTCH4, SOD3, HMCES, CCNG1, JAK2, TIMP4, CDKN1C, VCL, RAC2, COL1A2, BAX, NR4A3, FASLG, NPR1, GUCY2C, TIMM44, SERPINC1, LEP, PTEN,
NOTCH3, PTPN11, MFN2, SLC25A16, CD40LG, NFAT5, MIF, JAM3, SYNRG, VEGFC, EIF2AK3, SSH2, CKLF, IL10, SLC16A8, LEPR, KCNN4, BIRC5, C1QTNF9, GP6, PDGFD, TRPC1, IER3, S1PR3, C1QTNF3,
DEGS2, TXNL1, NFATC1, KLF2, SDC4, CARD17P, PDXK, LOX, SERPIND1, SLC7A4, ANGPT1, KLK1, DUX4L9, SELPLG, DUX4L4, GSK3B, NOTCH1, NFE2L2, ACTA2, HPSE, HPS3, CALD1, FKBP1A, PKN1, S100A4,
ILK, VASP, CREB1, LY86, PAPPA, STIM2, MMP7, ARPC5, MAP2K1, CDH13, LPA, NR4A1, LRRFIP1, SNTG1, ADAMTS1, CTSS, SERPINB1, CD4, MIR221, S1PR2, TGFB3, CCL5, ABHD2, APOB, CSRP1,
MMP13, LTBP1, ITGB3, HDAC9, ALB, HMMR, HAS1, CTH, MMP25, IGF1R, IRS1, NDST1, EGFR, PSMC6, COL15A1, MRTFA, RPS12, RARA, NPPA, CCN3, P4HB, ROCK1P1, TRPC4, MYEF2, FBLN5,
RETN, RGS5, HAND1, RPS6KB1, CLU, DDR2, KALRN, CD40, PF4, CDK10, RBPJ, CX3CL1, PTCH1, PTPRZ1, ARHGEF12, NCBP3, ITGAV, PODN, ANXA5, TLR2, TIPE2, NF1, AAMP, EPHB4, SMPD2,
OGN, SMC2, SERPINF2, HMGB1, SMOC2, HIF1A, AAAS, NHERF1, PARP1, F7, PTN, TCIM, PTPN12, TFCP2, AGT, ROCK1, CXCR3, ECE1, P2RY2, TGFBR2, ID1, FAM131C, F9, MNX1, HDAC3,
PPARA, DDR1, NPY, BMPR1A
